Transcription factor: Tfap2a (transcription factor AP-2, alpha) (part 2 of 2)
Species: Mus musculus
Database: TFLink, small- and large-scale evidence

Targets, continued:
Mmgt1 Mmgt2 Mmp11 Mmp14 Mmp2 Mmp9 Mn1 Mnd1 Mnmip1 Mnt Moap1 Mob1a Mob2 Mob3a Mob3c Mob4 Mocs3 Mogat1 Mogs Mok Mon1a Morc2a Morc3 Morn1 Mosmo
Mospd2 Mov10 Mpc1 Mpc2 Mpdu1 Mphosph10 Mphosph6 Mphosph8 Mphosph9 Mplkip Mpnd Mpp2 Mpp7 Mpped1 Mpped2 Mprip Mpst Mpv17 Mpv17l Mpv17l2 Mpz Mpzl1 Mras Mreg Mrgbp
Mrm1 Mrm2 Mrnip Mro Mroh1 Mrpl16 Mrpl17 Mrpl18 Mrpl2 Mrpl20 Mrpl33 Mrpl34 Mrpl37 Mrpl38 Mrpl4 Mrpl40 Mrpl41 Mrpl42 Mrpl45 Mrpl46 Mrpl48 Mrpl50 Mrpl53 Mrpl58 Mrpl9
Mrps10 Mrps11 Mrps12 Mrps16 Mrps17 Mrps18a Mrps21 Mrps23 Mrps27 Mrps33 Mrps5 Mrps6 Mrps7 Mrrf Mrtfb Ms4a4a Msantd2 Msh3 Msh6 Msl3 Msmo1 Msrb3 Msto1 Msx1 Mt1
Mt2 Mt3 Mta2 Mta3 Mtch1 Mtch2 Mtcp1 Mterf3 Mtf2 Mtfr1 Mtg1 Mthfd1l Mthfd2l Mthfr Mtif2 Mtm1 Mtmr10 Mtmr12 Mtmr14 Mtmr2 Mtnap1 Mto1 Mtpn Mtr Mtres1
Mtrf1l Mtrr Mtss1 Mtss2 Mttp Mturn Mtus1 Mtus2 Mtx1 Muc1 Muc5b Mus81 Mutyh Mvb12b Mvk Mx1 Mxd1 Mxd4 Mybpc2 Mycbp2 Mydgf Myh11 Myh14 Myh9 Myl12a
Myl12b Myl4 Myl6b Mylip Mylk Mymx Myo10 Myo15a Myo15b Myo18a Myo19 Myo1c Myo1h Myo3b Myo5b Myo5c Myo6 Myo7a Myo7b Myo9a Myo9b Myod1 Myorg Mysm1 Myzap
N4bp1 N4bp2 N4bp2l2 Naa25 Naa30 Naa35 Naa60 Naalad2 Nab2 Nabp1 Nabp2 Nacc2 Nadk Nadk2 Nadsyn1 Naf1 Naglu Nampt Nanos1 Nanos3 Nans Nap1l1 Nap1l3 Nap1l4 Napa
Napepld Napg Nat8f1 Nat8f4 Natd1 Naxd Nbdy Nbeal1 Nbl1 Nbr1 Ncan Ncapd2 Ncapg Ncapg2 Ncaph2 Ncbp1 Ncdn Nceh1 Ncf2 Nck1 Nck2 Nckap1 Nckap5 Nckipsd Ncln
Ncoa1 Ncoa2 Ncoa4 Ncoa7 Ncor2 Ncstn Ndfip1 Ndor1 Ndrg1 Ndrg3 Ndrg4 Ndst2 Ndufa11 Ndufa5 Ndufa6 Ndufab1 Ndufaf3 Ndufaf6 Ndufaf7 Ndufaf8 Ndufb5 Ndufb6 Ndufb9 Ndufc2 Ndufs2
Ndufs3 Ndufs5 Ndufv2 Neb Necap1 Necap2 Nectin1 Nedd1 Nedd4l Nedd8 Nek10 Nek3 Nek8 Nelfb Nelfcd Nemp1 Nes Net1 Neu2 Neurl1a Neurl2 Neurl4 Nf1 Nfat5 Nfatc3
Nfe2l2 Nfe2l3 Nfia Nfib Nfic Nfkb1 Nfkb2 Nfkbie Nfkbiz Nfyb Nfyc Ngef Ngly1 Nherf2 Nhlrc3 Nhlrc4 Nhs Nhsl1 Niban1 Niban2 Niban3 Nif3l1 Nim1k Nin Ninj1
Ninl Nipa1 Nipa2 Nipsnap1 Nipsnap2 Nipsnap3b Nisch Nit1 Nit2 Nkain1 Nkapd1 Nkiras2 Nkx1-1 Nlgn2 Nln Nlrx1 Nme6 Nme7 Nme9 Nmi Nmrk1 Nmrk2 Nmt2 Nnmt Nnt
Noazfp Noc2l Noct Nod2 Nol10 Nol11 Nol4l Nol6 Nol8 Nol9 Nomo1 Nop14 Nop9 Nosip Notum Nova1 Noxo1 Npas2 Npb Npc1 Npc2 Npcd Npdc1 Npepl1 Npffr2
Nphp1 Nphp3 Nphp4 Npnt Nppb Nprl3 Npy2r Nqo1 Nr1d2 Nr1h3 Nr2c1 Nr2c2 Nr2e3 Nr2f6 Nr3c2 Nr4a1 Nr4a3 Nr6a1 Nrarp Nras Nrbp1 Nrde2 Nrep Nrg2 Nrtn
Nsd2 Nsd3 Nsmce1 Nsmce3 Nsmf Nsun2 Nsun4 Nsun6 Nsun7 Nt5c3 Nt5dc3 Nt5e Nt5m Ntan1 Nthl1 Ntmt1 Ntn1 Ntn5 Ntrk1 Nuak1 Nub1 Nubp2 Nucks1 Nudcd2 Nudt1
Nudt12 Nudt14 Nudt16 Nudt18 Nudt19 Nudt2 Nudt22 Nudt3 Nudt4 Nudt9 Nufip1 Nup133 Nup188 Nup205 Nup210 Nup214 Nup42 Nup43 Nup54 Nup85 Nup88 Nupr1 Nus1 Nwd1 Nxpe3
Nxpe5 Nxph1 Nxph3 Nxph4 Nxt2 Nyap1 Oacyl Oaf Oat Oaz1 Ocel1 Ociad1 Ocln Odad1 Odad4 Odc1 Odf2l Odf4 Ogdh Ogfod2 Ogfod3 Ogfrl1 Ogg1 Ogt Olfml2b
Oma1 Opa3 Ophn1 Oplah Opn3 Oprd1 Optn Or13j1 Or52n4 Orai3 Orc1 Orc5 Ormdl1 Ormdl2 Osbp Osbpl10 Osbpl2 Osbpl3 Osbpl6 Osbpl7 Osbpl8 Osbpl9 Oscp1 Oser1 Osgepl1
Osgin1 Osgin2 Osr2 Ostc Ostf1 Otub1 Otud3 Otud4 Otud6b Otud7b Otulin Otulinl Otx1 Ovca2 Ovol1 Ovol2 Oxa1l Oxct1 Oxld1 Oxnad1 Oxr1 Oxsm Oxsr1 P2rx4 P2ry1
P3h1 P3h2 P3h4 P4ha1 P4hb P4htm Pa2g4 Pabir1 Pabpc1 Pabpc4 Pabpn1 Pacc1 Pacrg Pacrgl Pacs2 Pacsin3 Paf1 Pafah1b2 Pafah1b3 Pafah2 Pagr1b Paics Paip1 Pak1ip1 Pak2
Pakap Palld Palm3 Pals1 Pam Pam16 Pan3 Pank3 Paox Papolg Papss1 Paqr3 Paqr4 Paqr5 Paqr7 Pard3 Pard3b Pard6b Park7 Parm1 Parn Parp12 Parp3 Parp4 Parp6
Parva Pask Pate2 Pate3 Patj Patl1 Patz1 Pax2 Pax5 Pax8 Paxbp1 Paxip1 Paxx Pbld1 Pbld2 Pbx4 Pcbd1 Pcbd2 Pcbp1 Pcbp2 Pcbp3 Pcca Pcdh1 Pcdh7 Pced1a
Pcf11 Pcgf1 Pcgf2 Pcgf5 Pcid2 Pcif1 Pck2 Pclo Pcmt1 Pcmtd1 Pcnp Pcnt Pcnx4 Pcolce Pcolce2 Pcp4 Pcsk7 Pctp Pcyt1a Pcyt1b Pdap1 Pdcd10 Pdcd2 Pdcd4 Pdcd5
Pdcd6 Pdcl3 Pde10a Pde12 Pde1b Pde4b Pde4c Pde4d Pde4dip Pde6b Pde7b Pde8a Pde8b Pde9a Pdf Pdgfa Pdgfb Pdgfc Pdgfra Pdhb Pdhx Pdia3 Pdia4 Pdk1 Pdk2
Pdk3 Pdlim2 Pdlim5 Pdlim7 Pdp2 Pdpk1 Pdpr Pdrg1 Pds5a Pds5b Pdss1 Pdss2 Pdxdc1 Pdxk Pdxp Pdzd2 Pdzd7 Pdzk1ip1 Pdzph1 Pear1 Pebp1 Pecam1 Peds1 Peli2 Pemt
Per1 Per2 Perm1 Pes1 Pet117 Pex1 Pex13 Pex16 Pex19 Pex5 Pex5l Pex7 Pfas Pfkfb2 Pfkfb3 Pfn2 Pfn4 Pgam1 Pgap2 Pgap3 Pgap4 Pgap6 Pgbd5 Pgd Pgf
Pggt1b Pgm1 Pgm2 Pgm2l1 Pgp Pgpep1 Pgpep1l Pgr15l Pgrmc1 Phactr1 Phactr2 Phactr4 Phax Phb2 Phc3 Pheta1 Phf1 Phf12 Phf13 Phf14 Phf19 Phf20l1 Phf21a Phf21b Phf23
Phf24 Phf5a Phf7 Phf8 Phip Phka1 Phka2 Phkb Phkg1 Phldb1 Phldb2 Phlpp1 Phlpp2 Phospho1 Phospho2 Phpt1 Phrf1 Phtf1 Phtf2 Phyh Phyhipl Pi4k2b Pi4ka Pi4kb Pias1
Pias3 Picalm Pick1 Pidd1 Pierce2 Piezo1 Piga Pigb Pigg Pigl Pign Pigq Pigu Pigv Pigw Pigx Pigz Pih1d2 Pik3c2a Pik3c2g Pik3c3 Pik3ca Pik3cb Pik3cd Pik3ip1
Pik3r1 Pik3r2 Pik3r4 Pikfyve Pim3 Pin4 Pinlyp Pinx1 Pip4k2a Pip4k2b Pip4k2c Pip4p1 Pip4p2 Pip5k1b Pip5k1c Pisd Pithd1 Pitpnb Pitpnc1 Pitpnm2 Pitpnm3 Pja2 Pkd1 Pkd2 Pkdrej
Pkhd1 Pkia Pkib Pkm Pkmyt1 Pkn1 Pkn2 Pknox2 Pkp2 Pkp3 Pkp4 Pla2g4b Pla2g4e Pla2g6 Plaa Plaat1 Plaat3 Plac8 Plag1 Plagl1 Plagl2 Plat Plau Plaur Plcb1
Plcb2 Plcb3 Plcb4 Plcd3 Plce1 Plcg1 Plch1 Plch2 Plcxd2 Plec Plek2 Plekha1 Plekha2 Plekha3 Plekha4 Plekha5 Plekha7 Plekhb1 Plekhb2 Plekhd1 Plekhf1 Plekhg1 Plekhg2 Plekhg3 Plekhg5
Plekhh3 Plekhm1 Plekhm2 Plekho2 Plekhs1 Plgrkt Plin2 Plin3 Plin5 Plk1 Plod2 Plod3 Plp2 Plpbp Plpp1 Plpp2 Plpp3 Plpp5 Plpp6 Plppr1 Plppr4 Plrg1 Pls3 Plscr1 Plscr3
Plxdc2 Plxnb1 Plxnb3 Plxnd1 Pm20d1 Pm20d2 Pmm2 Pmp22 Pmpca Pmpcb Pms1 Pnck Pnisr Pnkd Pnkp Pnmt Pnn Pno1 Pnp Pnpla2 Pnpla7 Pnrc1 Poc5 Pofut1 Pofut2
Pofut4 Pogk Poglut1 Poglut3 Pogz Pola1 Poldip3 Pole Polg Polg2 Polh Poli Polk Polm Poln Polr1d Polr2a Polr2e Polr2f Polr2h Polr2m Polr3c Polr3d Polr3e Polr3g
Polrmt Pomc Pomgnt1 Pon2 Pon3 Pop1 Pop4 Pop5 Por Pou2af3 Pou2f1 Pou3f3 Ppan Ppara Ppargc1b Ppat Ppcs Ppfia1 Ppfibp1 Ppfibp2 Pphln1 Ppia Ppib Ppif Ppig
Ppil1 Ppil3 Ppil4 Ppip5k2 Ppm1a Ppm1b Ppm1d Ppm1f Ppm1g Ppm1h Ppm1l Ppm1m Ppme1 Ppp1cb Ppp1cc Ppp1r12a Ppp1r12b Ppp1r12c Ppp1r13b Ppp1r14a Ppp1r15a Ppp1r15b Ppp1r16a Ppp1r1b Ppp1r2
Ppp1r35 Ppp1r3b Ppp1r3c Ppp1r3e Ppp1r42 Ppp1r7 Ppp1r8 Ppp1r9a Ppp2cb Ppp2r1a Ppp2r1b Ppp2r2a Ppp2r2b Ppp2r2d Ppp2r3d Ppp2r5a Ppp2r5b Ppp3ca Ppp3cb Ppp3cc Ppp3r1 Ppp4r1 Ppp4r2 Ppp4r3b Ppp5c
Ppp6c Ppp6r1 Ppp6r3 Pprc1 Pradc1 Prag1 Prc1 Prcp Prdm10 Prdm11 Prdm15 Prdm16 Prdm6 Prdm9 Prdx1 Prdx2 Prdx3 Prdx6 Prelid1 Prelid3b Prep Prepl Prickle1 Prickle4 Primpol
Prkaa2 Prkab1 Prkab2 Prkacb Prkag1 Prkag2 Prkar1b Prkar2b Prkca Prkcd Prkch Prkci Prkcq Prkcz Prkdc Prkg2 Prkn Prkrip1 Prkx Prlr Prmt3 Prmt7 Prob1 Prodh Prokr1
Prom1 Prom2 Prorp Proser1 Proser2 Prox1 Prpf19 Prpf3 Prpf38a Prpf38b Prpf40a Prpf40b Prpf4b Prph Prps1 Prps1l3 Prpsap1 Prpsap2 Prr12 Prr13 Prr14l Prr15 Prr15l Prr3 Prr35
Prr5 Prrc2b Prrc2c Prrg3 Prrt4 Prss12 Prss36 Prss53 Prss8 Prune2 Prx Prxl2a Prxl2b Psap Psd3 Psen1 Psen2 Psma1 Psma3 Psma4 Psma7 Psmb7 Psmc3ip Psmc4 Psmc6
Psmd1 Psmd10 Psmd11 Psmd12 Psmd13 Psmd14 Psmd3 Psmd6 Psmd7 Psmd8 Psme2 Psme3 Psme3ip1 Psme4 Pspc1 Psph Pstpip1 Ptbp1 Ptbp2 Ptbp3 Ptcd1 Ptcd2 Ptch1 Ptch2 Ptdss1
Ptdss2 Pten Ptgds Ptger1 Ptger2 Ptges Ptges2 Ptges3 Ptges3l Ptgfr Ptgr2 Ptgs1 Ptgs2 Ptk2 Ptk2b Ptma Ptms Ptov1 Ptp4a1 Ptp4a2 Ptpa Ptpdc1 Ptpn12 Ptpn13 Ptpn14
Ptpn21 Ptpn3 Ptpn6 Ptpra Ptpre Ptprg Ptprk Ptprm Ptprn2 Ptprs Ptpru Ptrh1 Pts Pttg1ip Ptx3 Pum2 Pum3 Pura Purb Pus10 Pus3 Pus7 Pusl1 Pvr Pwwp2b
Pwwp3a Pwwp3b Pxk Pxmp2 Pxmp4 Pxn Pxylp1 Pygb Pygl Pygo2 Pym1 Pyroxd1 Pyroxd2 Qars1 Qdpr Qki Qng1 Qpctl Qrich1 Qrich2 Qser1 Qsox1 Qtrt2 R3hcc1l R3hdm2
R3hdm4 Rab10 Rab11fip1 Rab13 Rab14 Rab15 Rab17 Rab18 Rab1a Rab21 Rab22a Rab23 Rab24 Rab25 Rab2a Rab2b Rab31 Rab33b Rab37 Rab3a Rab3c Rab3d Rab3gap2 Rab3il1 Rab3ip
Rab40c Rab43 Rab4a Rab5a Rab5c Rab5if Rab7 Rab7b Rab8b Rab9 Rabac1 Rabep1 Rabepk Rabgap1 Rabgap1l Rabgef1 Rabif Rad17 Rad18 Rad23b Rad50 Rad51ap1 Rad51d Rad52 Rad54l
Rad54l2 Raet1e Raf1 Rai1 Rai2 Ralb Ralbp1 Ralgapa2 Ralgapb Ralgps1 Ralgps2 Raly Ramacl Ramp1 Ran Ranbp1 Ranbp2 Ranbp9 Rap1b Rap1gap Rap1gap2 Rap1gds1 Rap2a Rapgef1 Rapgef2
Rapgef3 Rapgef4 Rapgef6 Rapgefl1 Raph1 Rara Rarg Rarres1 Rasa1 Rasa2 Rasal1 Rasal2 Rasd1 Rasef Rasgef1a Rasgef1b Rasgrp2 Rasgrp3 Rasl10a Rasl11b Rassf1 Rassf10 Rassf4 Rassf5 Rassf6
Rassf7 Rassf9 Rb1 Rb1cc1 Rbbp4 Rbbp6 Rbbp7 Rbbp8 Rbbp8nl Rbck1 Rbfa Rbfox2 Rbl1 Rbm11 Rbm15 Rbm15b Rbm18 Rbm20 Rbm22 Rbm25 Rbm34 Rbm38 Rbm43 Rbm45 Rbm46
Rbm47 Rbm48 Rbm4b Rbm5 Rbm6 Rbm7 Rbms1 Rbms3 Rbpj Rbpjl Rbpms Rbpms2 Rc3h1 Rcan1 Rcbtb1 Rcbtb2 Rcc1 Rcc2 Rccd1 Rchy1 Rcl1 Rcn2 Rcor1 Rcor2 Rcor3
Rd3 Rdh1 Rdh16f1 Rdh5 Rdx Recql4 Reep3 Relb Relch Rell1 Rell2 Reln Repin1 Reps1 Reps2 Rer1 Rere Rerg Resf1 Rest Rev1 Rex1bd Rexo1 Rfc1 Rfc5
Rffl Rfk Rflna Rflnb Rfng Rfwd3 Rfx1 Rfx5 Rfxap Rgcc Rgl1 Rgl3 Rgn Rgp1 Rgs10 Rgs12 Rgs3 Rgs5 Rhbdd2 Rhbdd3 Rhbdf1 Rhbdl3 Rhcg Rhebl1 Rhoa
Rhob Rhobtb2 Rhobtb3 Rhoc Rhog Rhoq Rhpn2 Ribc1 Ric1 Ric8a Ric8b Rictor Rida Rif1 Rigi Rilp Rilpl2 Rimkla Rin1 Riok2 Riox1 Ripk1 Ripk4 Rita1 Rmdn3
Rmi1 Rmi2 Rmnd1 Rmnd5b Rmp64 Rnaseh2a Rnaseh2b Rnaseh2c Rnd2 Rnf11 Rnf111 Rnf115 Rnf121 Rnf122 Rnf126 Rnf130 Rnf135 Rnf138 Rnf139 Rnf145 Rnf149 Rnf157 Rnf166 Rnf169 Rnf170
Rnf181 Rnf183 Rnf185 Rnf19a Rnf2 Rnf20 Rnf213 Rnf214 Rnf220 Rnf225 Rnf31 Rnf38 Rnf4 Rnf41 Rnf43 Rnf44 Rnf5 Rnf7 Rnf8 Rnft1 Rnpc3 Rnpep Rnpepl1 Ro60 Rock1
Rock2 Rogdi Rom1 Ropn1l Rora Rorc Rp9 Rpa3 Rpain Rpap2 Rpf2 Rpgrip1l Rpia Rpl10 Rpl13 Rpl18 Rpl18a Rpl21 Rpl26 Rpl3 Rpl36a Rpl37 Rpl3l Rpl9 Rplp1
Rplp2 Rpp30 Rprm Rprml Rps12 Rps13 Rps14 Rps15a Rps16 Rps20 Rps21 Rps23 Rps23rg1 Rps26 Rps27a Rps3a1 Rps5 Rps6ka1 Rps6ka2 Rps6ka3 Rps6kl1 Rps8 Rpusd2 Rraga Rragb
Rragc Rragd Rras Rras2 Rrbp1 Rreb1 Rrm2 Rrm2b Rrp15 Rrp8 Rrp9 Rsad1 Rsbn1 Rsf1 Rsl1 Rsl1d1 Rsph10b Rsph3b Rspo1 Rspry1 Rsrc1 Rsu1 Rtca Rtcb Rtkn
Rtn4 Rtp1 Rubcn Rufy2 Rufy3 Rufy4 Rundc1 Runx2 Rusc2 Rusf1 Ruvbl1 Rwdd1 Rxra Rxylt1 Rybp Ryr3 S100a1 S100a3 S100a5 S100a6 S100a8 S100z S1pr3 S1pr5 Saal1
Sac3d1 Sack1a Sack1g Sacs Safb Safb2 Sag Samd1 Samd10 Samd13 Samd14 Samd4 Samhd1 Sardh Sarnp Sart3 Sash1 Sass6 Sat1 Sat2 Satb1 Satb2 Sav1 Saxo2 Saxo6
Sbf1 Sbf2 Sbk1 Sbk3 Sbno1 Sbno2 Sc5d Scaf1 Scaf11 Scaf8 Scai Scamp1 Scamp4 Scap Scarb1 Scarb2 Sccpdh Scd1 Scd3 Scg3 Scg5 Schip1 Sclt1 Scly Scmh1
Scn3b Scn5a Scnm1 Scnn1a Sco1 Sco2 Scrib Scube1 Scx Scyl2 Sdad1 Sdc1 Sdc4 Sdcbp Sdccag8 Sde2 Sdf2 Sdf4 Sdhaf2 Sdhaf4 Sdhc Sdhd Sdk2 Sdr42e1 Sec11c
Sec14l1 Sec14l2 Sec14l3 Sec16b Sec22b Sec22c Sec23b Sec24a Sec24c Sec61a1 Sec61a2 Sec61b Sec62 Secisbp2l Seh1l Selenof Selenoi Selenom Selenop Sem1 Sema3b Sema3c Sema3d Sema3f Sema4a
Sema4b Sema4c Sema4d Sema5a Sema6c Sema6d Sema7a Senp3 Senp5 Senp7 Senp8 Septin1 Septin2 Septin4 Septin6 Septin7 Septin9 Serac1 Sergef Serhl Serinc3 Serinc4 Serp1 Serpina16 Serpinb6a
Serpinb9c Serpine1 Serpinh1 Serpini1 Sertad2 Sertad3 Sertad4 Sesn1 Sesn2 Sesn3 Sestd1 Set Setd1a Setd1b Setd2 Setd3 Setd7 Setdb2 Setx Sf1 Sf3b2 Sf3b3 Sf3b4 Sfmbt1 Sfpq
Sfr1 Sfrp5 Sfswap Sft2d1 Sft2d2 Sfxn2 Sfxn3 Sfxn4 Sfxn5 Sgf29 Sgk1 Sgk2 Sgk3 Sgms1 Sgo1 Sgpl1 Sgpp1 Sgsm2 Sgsm3 Sgta Sgtb Sh2b1 Sh2b2 Sh2b3 Sh2d3c
Sh2d4a Sh3bgr Sh3bgrl2 Sh3bp1 Sh3bp2 Sh3bp4 Sh3bp5l Sh3d19 Sh3gl1 Sh3glb2 Sh3kbp1 Sh3rf1 Sh3rf3 Sh3tc1 Shb Shc1 Shc4 Shd Shisa2 Shisa4 Shisa5 Shld2 Shoc2 Shprh Shq1
Shroom2 Shroom3 Sidt2 Sigirr Sigmar1 Sik2 Sike1 Sil1 Simc1 Sin3a Sin3b Sinhcaf Sipa1 Sipa1l1 Sipa1l2 Sipa1l3 Siral2 Sirt3 Sirt4 Sirt6 Sirt7 Siva1 Six4 Six5 Skap2
Ski Skil Skp1 Skp2 Slain1 Slain2 Slbp Slc10a3 Slc11a2 Slc12a1 Slc12a2 Slc12a4 Slc12a6 Slc12a7 Slc12a9 Slc15a4 Slc16a1 Slc16a10 Slc16a5 Slc16a7 Slc17a5 Slc17a9 Slc18a1 Slc19a2 Slc1a1
Slc1a2 Slc1a4 Slc1a5 Slc20a1 Slc22a21 Slc22a23 Slc22a26 Slc22a5 Slc25a10 Slc25a13 Slc25a22 Slc25a23 Slc25a25 Slc25a27 Slc25a28 Slc25a29 Slc25a30 Slc25a32 Slc25a35 Slc25a36 Slc25a38 Slc25a39 Slc25a40 Slc25a42 Slc25a43
Slc25a44 Slc25a45 Slc25a46 Slc25a51 Slc26a1 Slc26a2 Slc27a4 Slc27a6 Slc29a1 Slc29a2 Slc29a3 Slc2a12 Slc2a13 Slc2a3 Slc2a6 Slc2a9 Slc30a1 Slc30a2 Slc30a3 Slc30a5 Slc30a9 Slc33a1 Slc34a2 Slc35a1 Slc35a3
Slc35a5 Slc35b1 Slc35b2 Slc35b3 Slc35b4 Slc35c1 Slc35d1 Slc35e1 Slc35e2 Slc35f2 Slc35f3 Slc35h1 Slc37a1 Slc37a2 Slc37a3 Slc37a4 Slc38a10 Slc38a9 Slc39a11 Slc39a13 Slc39a14 Slc39a3 Slc39a8 Slc3a2 Slc40a1
Slc41a2 Slc43a2 Slc44a1 Slc44a2 Slc44a3 Slc45a4 Slc48a1 Slc4a11 Slc4a2 Slc4a5 Slc4a8 Slc52a3 Slc5a3 Slc5a6 Slc66a1 Slc66a2 Slc68a1 Slc6a17 Slc6a19 Slc6a21 Slc6a4 Slc6a9 Slc72a1 Slc75a1 Slc7a1
Slc7a5 Slc7a6 Slc7a9 Slc8a1 Slc8b1 Slc9a2 Slc9a5 Slc9a8 Slc9d1 Slco2a1 Slco3a1 Slco4a1 Slco4c1 Slco5a1 Slfn2 Slfn3 Slfn9 Slit1 Slit2 Slitrk5 Slk Slmap Sltm Slx4 Smad1
Smad2 Smad3 Smad4 Smad6 Smad7 Smad9 Smagp Smap1 Smarca4 Smarcal1 Smarcb1 Smarcc1 Smarcd1 Smarcd2 Smarcd3 Smc3 Smc5 Smchd1 Smdt1 Smg1 Smg5 Smg6 Smim1 Smim10l1 Smim10l2a
Smim12 Smim14 Smim20 Smim22 Smim33 Smim35 Smim5 Smim8 Smndc1 Smox Smpd1 Smpd3 Smpd4 Smpdl3a Smtn Smtnl2 Smurf1 Smurf2 Smyd2 Snai3 Snap23 Snap29 Snap47 Snapc1 Snapc3
Snapc4 Snapin Snd1 Sned1 Snf8 Snhg16 Snn Snrk Snrnp27 Snrnp40 Snrnp48 Snrpd1 Snrpd2 Snrpd3 Snrpe Snta1 Sntb2 Snx1 Snx12 Snx14 Snx15 Snx16 Snx17 Snx18 Snx2
Snx21 Snx22 Snx25 Snx29 Snx3 Snx30 Snx32 Snx5 Snx6 Snx7 Soat1 Socs1 Socs2 Socs4 Socs6 Sod1 Sod2 Son Sorbs2 Sord Sorl1 Sort1 Sos2 Sostdc1 Sowahb
Sox12 Sox15 Sox21 Sox9 Sp1 Sp2 Sp3 Sp4 Spaca6 Spaca9 Spag17 Spag4 Spag9 Sparc Spart Spata1 Spata13 Spata2 Spata33 Spata6l Spata7 Spcs1 Spcs2 Spdl1 Spdya
Specc1 Specc1l Spef1l Spg11 Spg7 Sphk1 Sphk2 Spice1 Spin2c Spink10 Spink12 Spink4 Spink8 Spint1 Spint2 Spmip2 Spmip6 Spns1 Spns2 Spo11 Spock1 Sppl2a Sppl2b Sppl3 Spred1
Sprn Sprtn Spry1 Spry2 Spry4 Spryd4 Spryd7 Spsb2 Spsb3 Sptb Sptbn1 Sptlc2 Sptssa Sqle Sqor Sra1 Src Srd5a1 Srd5a3 Srebf1 Srf Srgap3 Srgn Sri Srl
Srp14 Srp9 Srpk2 Srpra Srprb Srr Srrm1 Srrm2 Srrt Srsf1 Srsf10 Srsf11 Srsf2 Srsf6 Srsf7 Srsf9 Ss18 Ssb Ssbp1 Ssbp3 Ssbp4 Ssh1 Ssh2 Ssr1 Ssr4
Ssrp1 St13 St14 St3gal2 St3gal3 St3gal4 St6galnac2 St6galnac3 St6galnac4 St6galnac6 St7l Stab1 Stag1 Stag2 Stam Stard10 Stard13 Stard3 Stard3nl Stard5 Stard6 Stard7 Stard8 Stat3 Stat5a
Stat5b Stau2 Steap1 Steap2 Steap3 Stim1 Stim2 Stimate Sting1 Stip1 Stk10 Stk11ip Stk16 Stk24 Stk25 Stk3 Stk32c Stk33 Stk38 Stk39 Stk40 Stkld1 Stmnd1 Stn1 Stoml1
Ston2 Strada Stradb Strbp Strn4 Stt3b Stx16 Stx17 Stx1a Stx4a Stx7 Stx8 Stxbp1 Stxbp2 Stxbp4 Stxbp5l Stxbp6 Styk1 Styx Sucla2 Sufu Sugct Sugp2 Sugt1 Sulf2
Sult1d1 Sult2b1 Sult5a1 Sumf1 Sumf2 Sumo1 Sumo3 Sun1 Sun2 Supt16 Surf1 Surf2 Surf4 Surf6 Susd1 Susd2 Susd6 Svil Svip Swap70 Swt1 Syde2 Sympk Syn2 Syncrip
Syne2 Syne4 Syngr1 Synj1 Synj2 Synj2bp Synm Synpo Synrg Sys1 Syt12 Syt14 Syt7 Syt8 Sytl1 Syvn1 Szt2 Tab1 Tab2 Tab3 Tacc3 Tada1 Tada2b Tada3 Taf10
Taf15 Taf1d Taf4 Taf4b Taf5l Taf6l Taf9 Tafa5 Tagln Tagln2 Tanc1 Tanc2 Tank Taok1 Tapbp Tarbp2 Tars3 Tas1r1 Tasor Tatdn1 Tatdn2 Tax1bp3 Taz Tbc1d1 Tbc1d10b
Tbc1d12 Tbc1d13 Tbc1d14 Tbc1d15 Tbc1d16 Tbc1d2 Tbc1d20 Tbc1d22b Tbc1d23 Tbc1d2b Tbc1d31 Tbc1d4 Tbc1d8 Tbc1d8b Tbc1d9b Tbca Tbcc Tbccd1 Tbcd Tbce Tbck Tbk1 Tbl1xr1 Tbl2 Tbpl1
Tbrg1 Tbrg4 Tbx2 Tbx3 Tbxa2r Tbxas1 Tcaf1 Tcea1 Tcea2 Tceanc2 Tcerg1 Tcf12 Tcf3 Tcf4 Tcf7l2 Tchp Tcirg1 Tcp1 Tcp11l1 Tcp11l2 Tcta Tcte2 Tctn1 Tctn3 Tdg
Tdp2 Tdrd3 Tdrd7 Tead2 Tecpr1 Tecpr2 Tecrl Tedc1 Teddm2 Tef Telo2 Tenm4 Tent2 Tent4b Tent5a Tent5d Tepsin Terf2 Tesk1 Tesk2 Tesmin Tet3 Tex15 Tex19.1 Tex264
Tex30 Tex9 Tfam Tfap2b Tfb2m Tfcp2 Tfcp2l1 Tfdp2 Tfe3 Tfeb Tfg Tfip11 Tfrc Tgfa Tgfb1 Tgfb1i1 Tgfb2 Tgfbr1 Tgfbr3 Tgfbrap1 Tgif1 Tgif2 Tgm1 Tgm2 Tgoln1
Th Tha1 Thap12 Thap2 Thap3 Thap4 Thbd Them6 Thoc1 Thoc7 Thrb Thumpd3 Thyn1 Tiam2 Tigd2 Timcc Timm17a Timm21 Timm22 Timm44 Timm50 Timm8b Timp1 Tinag Tinagl1
Tiparp Tipin Tiprl Tirap Tjap1 Tjp1 Tjp2 Tkt Tlcd1 Tlcd3a Tle1 Tle2 Tle3 Tle4 Tle5 Tle6 Tlk1 Tlk2 Tln1 Tlnrd1 Tm2d1 Tm2d2 Tm2d3 Tm4sf1 Tm9sf1
Tm9sf2 Tm9sf3 Tma16 Tma7 Tmbim1 Tmbim6 Tmc4 Tmc5 Tmc6 Tmc8 Tmcc1 Tmco1 Tmco4 Tmed2 Tmed4 Tmed6 Tmed7 Tmem108 Tmem109 Tmem11 Tmem115 Tmem116 Tmem117 Tmem120a Tmem120b
Tmem123 Tmem125 Tmem126a Tmem126b Tmem127 Tmem129 Tmem131 Tmem132a Tmem135 Tmem141 Tmem14c Tmem150a Tmem151a Tmem158 Tmem161b Tmem164 Tmem170b Tmem171 Tmem178b Tmem179b Tmem183a Tmem184b Tmem185b Tmem186 Tmem191
Tmem192 Tmem198 Tmem198b Tmem203 Tmem204 Tmem205 Tmem214 Tmem216 Tmem217 Tmem218 Tmem220 Tmem229a Tmem229b Tmem237 Tmem238l Tmem240 Tmem243 Tmem248 Tmem25 Tmem263 Tmem265 Tmem266 Tmem267 Tmem268 Tmem271rt
Tmem38b Tmem39a Tmem41a Tmem42 Tmem50a Tmem50b Tmem51 Tmem52 Tmem53 Tmem59 Tmem60 Tmem63b Tmem64 Tmem65 Tmem68 Tmem72 Tmem79 Tmem80 Tmem86a Tmem87a Tmem87b Tmem88 Tmem8b Tmem9 Tmem97
Tmf1 Tmie Tmod1 Tmod3 Tmppe Tmprss2 Tmsb4x Tmt1a Tmtc2 Tmub1 Tmx2 Tnc Tnfaip2 Tnfaip3 Tnfaip8 Tnfrsf11b Tnfrsf19 Tnfrsf1a Tnfrsf1b Tnfrsf21 Tnfrsf9 Tnik Tnk1 Tnk2 Tnks
Tnks2 Tnpo1 Tnpo2 Tnrc18 Tnrc6b Tnrc6c Tns1 Tns2 Tns3 Tob1 Tob2 Toe1 Togaram1 Tom1 Tom1l1 Tom1l2 Tomm20 Tomm22 Tomm34 Tomm40 Tomm40l Tomm6 Tomm70a Top1 Top1mt
Top2b Top6bl Topors Tor1aip1 Tor1aip2 Tox3 Tox4 Tpbg Tpcn1 Tpd52 Tpgs2 Tpk1 Tpm1 Tpmt Tppp Tppp3 Tpra1 Tprkb Tprn Tpst1 Tpst2 Tpt1 Tra2a Tra2b Trabd
Traf1 Traf3 Traf3ip2 Traf4 Traf5 Traf6 Traf7 Trafd1 Trak1 Trak2 Tram1 Tram2 Trank1 Trappc13 Trappc2b Trappc2l Trappc5 Trappc6a Trappc8 Trappc9 Trdmt1 Trem3 Trib1 Trim11 Trim12c
Trim14 Trim16 Trim2 Trim23 Trim24 Trim32 Trim35 Trim36 Trim44 Trim47 Trim56 Trim8 Trio Triobp Trip10 Trip11 Trip12 Trir Trmt1 Trmt10a Trmt10c Trmt13 Trmt1l Trmt2a Trmt44
Trmt61a Trnau1ap Trp53 Trp53bp2 Trp53inp1 Trpm1 Trpm4 Trpm6 Trpm8 Trpv4 Trpv5 Trub2 Tsc2 Tsc22d1 Tsc22d2 Tsc22d4 Tsen34 Tsen54 Tsfm Tsg101 Tsga10 Tsga10ip Tsn Tsnax Tsnaxip1
Tspan1 Tspan14 Tspan15 Tspan17 Tspan3 Tspan32 Tspan33 Tspan4 Tspan9 Tspear Tspo Tsr1 Tsr3 Tssk5 Tssk6 Tst Tstd2 Tstd3 Ttc12 Ttc13 Ttc14 Ttc16 Ttc17 Ttc19 Ttc23
Ttc28 Ttc33 Ttc39d Ttc4 Ttc7 Ttc7b Ttc8 Ttll10 Ttll11 Ttll13 Ttll4 Ttll5 Ttll7 Ttll9 Ttpa Ttyh2 Ttyh3 Tuba1c Tuba8 Tubb2a Tube1 Tubg1 Tubgcp2 Tubgcp5 Tufm
Tulp3 Tusc1 Tusc2 Tut4 Tut7 Tvp23b Twf1 Twf2 Twsg1 Txlna Txlng Txn1 Txndc12 Txndc15 Txndc16 Txndc17 Txndc2 Txndc5 Txndc9 Txnip Txnl1 Txnl4b Txnrd1 Txnrd2 Txnrd3
Tyw1 U2af1 U2af2 U2surp Uaca Uap1 Uba2 Uba52 Uba6 Uba7 Ubac1 Ubac2 Ubald1 Ubald2 Ubap1 Ubc Ube2a Ube2b Ube2d1 Ube2d2a Ube2d3 Ube2e2 Ube2e3 Ube2f Ube2g1
Ube2g2 Ube2h Ube2i Ube2j1 Ube2m Ube2n Ube2o Ube2q1 Ube2ql1 Ube2v1 Ube2w Ube3a Ube3b Ube3c Ubfd1 Ubl3 Ubl4a Ubl5 Ubl7 Ubn1 Ubqln4 Ubr1 Ubr3 Ubr4 Ubr5
Ubr7 Ubtd2 Ubxn1 Ubxn11 Ubxn2a Ubxn2b Ubxn4 Ubxn6 Ubxn8 Uchl3 Uchl5 Uck1 Uckl1 Ucp2 Ufl1 Ufsp2 Ugcg Ugdh Uggt1 Ugp2 Ugt1a2 Ugt1a6a Ugt8a Uhrf2 Ulk1
Ulk2 Ulk4 Umad1 Umod Unc119b Unc13b Unc13d Unc50 Unc5b Unc5c Unc5d Unkl Upf3b Upk1a Upk2 Upk3bl Upp1 Uqcc2 Uqcc5 Uqcr10 Uqcr11 Uqcrb Uqcrc1 Uqcrh Urb2
Urgcp Uri1 Uroc1 Urod Usb1 Usf1 Usf2 Usf3 Ush1c Uso1 Usp1 Usp10 Usp11 Usp12 Usp16 Usp18 Usp19 Usp2 Usp20 Usp21 Usp22 Usp24 Usp25 Usp27x Usp28
Usp29 Usp3 Usp32 Usp33 Usp34 Usp36 Usp38 Usp42 Usp43 Usp45 Usp46 Usp47 Usp48 Usp49 Usp5 Usp53 Usp6nl Usp9x Uspl1 Utp15 Utp18 Utp25 Utp3 Utp4 Uvrag
Uvssa Vac14 Vamp4 Vapa Vapb Vasp Vav2 Vcf1 Vcl Vcpkmt Vdac1 Vdac2 Vdac3 Vdr Vegfa Vegfb Vegfc Veph1 Vgll4 Vhl Vill Vipr1 Vkorc1 Vldlr Vma21
Vma22 Vmac Vmn1r4 Vps11 Vps13a Vps13d Vps18 Vps26a Vps26b Vps26c Vps28 Vps37b Vps37c Vps37d Vps39 Vps41 Vps45 Vps4b Vps72 Vps8 Vrk2 Vsig10 Vsir Vstm2a Vstm5
Vwa8 Vwf Wac Wars1 Washc1 Washc3 Wbp1 Wbp11 Wbp1l Wbp4 Wdfy1 Wdfy2 Wdr1 Wdr12 Wdr25 Wdr26 Wdr31 Wdr33 Wdr36 Wdr37 Wdr38 Wdr4 Wdr41 Wdr43 Wdr44
Wdr45 Wdr45b Wdr47 Wdr48 Wdr53 Wdr62 Wdr72 Wdr75 Wdr81 Wdr82 Wdr91 Wdsub1 Wee1 Wfdc11 Wfdc2 Whr1 Whrn Wipf2 Wipf3 Wipi2 Wiz Wnk1 Wnk2 Wnk4 Wnt10a
Wnt11 Wnt4 Wnt5a Wnt7b Wnt9a Wnt9b Wrap53 Wrap73 Wrnip1 Wsb1 Wsb2 Wtap Wwc1 Wwc2 Wwp1 Xbp1 Xiap Xk Xkrx Xndc1 Xntrpc Xpc Xpnpep1 Xpnpep3 Xpo1
Xpo5 Xpo6 Xpo7 Xpr1 Xrcc1 Xrcc3 Xrcc5 Xrcc6 Xrn1 Xrn2 Xrra1 Xtbd1 Xxylt1 Xylb Xylt1 Yaf2 Yap1 Yars2 Ybx1 Ydjc Yif1a Yif1b Yipf1 Yipf2 Yipf5
Yipf6 Yju2b Ykt6 Yme1l1 Yod1 Ypel1 Ypel3 Yrdc Ythdf1 Ythdf2 Ythdf3 Ywhab Ywhag Ywhaq Ywhaz Yy1 Yy2 Zbed4 Zbtb10 Zbtb14 Zbtb16 Zbtb18 Zbtb20 Zbtb21 Zbtb24
Zbtb26 Zbtb37 Zbtb38 Zbtb40 Zbtb42 Zbtb44 Zbtb47 Zbtb5 Zbtb6 Zbtb7b Zbtb8os Zc2hc1a Zc2hc1c Zc3h10 Zc3h12c Zc3h14 Zc3h18 Zc3h3 Zc3h7a Zc3hav1l Zcchc14 Zcchc17 Zcchc4 Zcchc8 Zcrb1
Zcwpw1 Zdhhc12 Zdhhc14 Zdhhc18 Zdhhc20 Zdhhc21 Zdhhc24 Zdhhc3 Zdhhc7 Zer1 Zfand1 Zfand2a Zfand2b Zfand3 Zfand4 Zfand5 Zfas1 Zfat Zfc3h1 Zfhx2 Zfhx4 Zfp1 Zfp1003 Zfp142 Zfp143
Zfp148 Zfp202 Zfp213 Zfp217 Zfp235 Zfp24 Zfp263 Zfp267 Zfp27 Zfp275 Zfp277 Zfp28 Zfp280b Zfp282 Zfp292 Zfp316 Zfp318 Zfp319 Zfp322a Zfp326 Zfp329 Zfp35 Zfp354c Zfp36 Zfp367
Zfp36l1 Zfp36l2 Zfp383 Zfp385b Zfp386 Zfp39 Zfp395 Zfp397 Zfp408 Zfp41 Zfp426 Zfp428 Zfp438 Zfp446 Zfp451 Zfp46 Zfp467 Zfp503 Zfp507 Zfp512 Zfp513 Zfp516 Zfp518a Zfp524 Zfp526
Zfp532 Zfp553 Zfp558 Zfp560 Zfp563 Zfp568 Zfp574 Zfp575 Zfp579 Zfp592 Zfp593 Zfp597 Zfp598 Zfp607b Zfp608 Zfp617 Zfp62 Zfp622 Zfp623 Zfp628 Zfp629 Zfp637 Zfp638 Zfp639 Zfp644
Zfp646 Zfp652 Zfp653 Zfp661 Zfp664 Zfp667 Zfp668 Zfp672 Zfp687 Zfp688 Zfp689 Zfp69 Zfp696 Zfp703 Zfp704 Zfp706 Zfp707 Zfp712 Zfp74 Zfp740 Zfp746 Zfp750 Zfp768 Zfp771 Zfp777
Zfp784 Zfp787 Zfp788 Zfp791 Zfp800 Zfp809 Zfp821 Zfp827 Zfp830 Zfp839 Zfp846 Zfp872 Zfp874b Zfp879 Zfp9 Zfp91 Zfp943 Zfp947 Zfp950 Zfp956 Zfp961 Zfp970 Zfp971 Zfp994 Zfpl1
Zfpm1 Zfyve1 Zfyve16 Zfyve19 Zfyve21 Zfyve27 Zfyve28 Zfyve9 Zhx3 Zim1 Zkscan1 Zkscan14 Zkscan17 Zkscan5 Zkscan8 Zmat1 Zmat2 Zmiz1 Zmym1 Zmym2 Zmym3 Zmym5 Zmym6 Zmynd12 Zmynd8
Znfx1 Zng1 Znhit1 Znhit6 Znrf1 Znrf3 Zp1 Zpbp2 Zpr1 Zranb1 Zranb2 Zscan12 Zscan2 Zscan20 Zscan22 Zscan25 Zswim1 Zswim3 Zswim4 Zswim5 Zswim6 Zswim7 Zw10 Zwint Zxdc
Zyx Zzef1 Zzz3
